MP:0009305 decreased retroperitoneal fat pad weight
Mus musculus, Enrichr library MGI Mammalian Phenotype 2017

Set type: genes associated with a phenotype

Genes (16):
- Cidec (cell death-inducing DFFA-like effector c)
- Bscl2 (BSCL2 lipid droplet biogenesis associated, seipin)
- Eif4ebp1 (eukaryotic translation initiation factor 4E binding protein 1)
- Gng3 (guanine nucleotide binding protein (G protein), gamma 3)
- Mstn (myostatin)
- Nr1h4 (nuclear receptor subfamily 1, group H, member 4)
- Slc27a5 (solute carrier family 27 (fatty acid transporter), member 5)
- Pparg (peroxisome proliferator activated receptor gamma)
- Ppargc1a (peroxisome proliferative activated receptor, gamma, coactivator 1 alpha)
- Npy6r (neuropeptide Y receptor Y6)
- Plin1 (perilipin 1)
- Ccny (cyclin Y)
- Plvap (plasmalemma vesicle associated protein)
- Gpam (glycerol-3-phosphate acyltransferase, mitochondrial)
- Prcp (prolylcarboxypeptidase (angiotensinase C))
- Rcan2 (regulator of calcineurin 2)
